# GOBP_POSITIVE_REGULATION_OF_MYELOID_LEUKOCYTE_CYTOKINE_PRODUCTION_INVOLVED_IN_IMMUNE_RESPONSE

Organism: Homo sapiens
Source: MSigDB 2026.2.Hs, GO biological process

positive regulation of myeloid leukocyte cytokine production involved in immune response

Members (19):
- SEMA7A (semaphorin 7A (JohnMiltonHagen blood group))
- HLA-G (major histocompatibility complex, class I, G)
- KIT (KIT proto-oncogene, receptor tyrosine kinase)
- BCL10 (BCL10 immune signaling adaptor)
- DDX21 (DExD-box helicase 21)
- SIRT1 (sirtuin 1)
- CD74 (CD74 molecule)
- PLCG2 (phospholipase C gamma 2)
- NR4A3 (nuclear receptor subfamily 4 group A member 3)
- WNT5A (Wnt family member 5A)
- RIGI (RNA sensor RIG-I)
- TICAM1 (TIR domain containing adaptor molecule 1)
- LILRB1 (leukocyte immunoglobulin like receptor B1)
- DHX36 (DEAH-box helicase 36)
- MAVS (mitochondrial antiviral signaling protein)
- RTN4 (reticulon 4)
- DDX1 (DEAD-box helicase 1)
- LAPTM5 (lysosomal protein transmembrane 5)
- MIF (macrophage migration inhibitory factor)

Exact source: GO:0061081
